microRNA set: negative regulation of acute inflammatory response (GO:0002674)
Species: Homo sapiens
Database: miEAA, GO Annotations indirect mature

microRNAs (16):
- hsa-miR-100-5p
- hsa-miR-133a-3p
- hsa-miR-133b
- hsa-miR-193b-3p
- hsa-miR-223-3p
- hsa-miR-24-3p
- hsa-miR-26b-5p
- hsa-miR-335-5p
- hsa-miR-340-5p
- hsa-miR-412-3p
- hsa-miR-429
- hsa-miR-432-5p
- hsa-miR-503-3p
- hsa-miR-513a-3p
- hsa-miR-544a
- hsa-miR-92a-3p
